uracil DNA N-glycosylase activity
Xenopus laevis, Gene Ontology annotations

Catalysis of the cleavage of the N-C1' glycosidic bond between the damaged DNA base and the deoxyribose sugar, releasing a free base and leaving an apyrimidinic (AP) site. Enzymes with this activity recognize and remove uracil bases in DNA that result from the deamination of cytosine or the misincorporation of dUTP opposite an adenine.

Identifier: GO:0004844
Synonyms: uracil-DNA glycosylase activity
Parent terms: is a deaminated base DNA N-glycosylase activity
Child terms with annotated genes: single-strand selective uracil DNA N-glycosylase activity (1)
Aspect: molecular function
Evidence codes: IEA electronic annotation

Genes annotated directly (1):
- ung.L (uracil DNA glycosylase L homeolog): enables, IEA

Further genes annotated to more specific terms (1):
smug1.L
